Carcinoma, Small Cell
Homo sapiens, Harmonizome dataset CTD Gene-Disease Associations

Link: http://ctdbase.org/detail.go?type=disease&acc=MESH:D018288
Set type: disease
Association: gene-disease associations by manual literature curation
Measurement: association by literature curation

Genes (12):
SMARCA4, UGT1A1, BIRC5, TP53, MTOR, PYCARD, NPPA, SCLC1, CYP2A6, TNFSF9, TAP1, TOP2A
